# NGA4 (AT4G01500)

Organism: Arabidopsis thaliana
Source: AGRIS AtRegNet

DAP-seq targets, PMID 27203113 (2041):
3BETAHSD/D1, AAS, ABCB13, ABCB14, ABCB21, ABCB26, ABCC2, ABCD1, ABCF3, ABCG11, ABCG40, ABCG41, ABF3, ABF4, ABI3, ABIL1, ABO6, ABP1, ACA1, ACA11, ACA8, ACBP5, ACC2, ACDO1, ACLA-1,
ACO1, ACO3, ACS, ACT11, ACX6, ADK1, ADK2, ADT4, AGAL2, AGD1, AGD8, AGF1, AGL16, AGL17, AGL29, AGL30, AGL33, AGL86, AGL99, AGO9, AGP16, AGP20, AGP30, AGY1, AHL18,
AHP2, AHP5, AK3, AKR2, AKR4C11, AL5, ALA3, ALATS, ALC, ALDH3I1, ALPHA DOX2, alpha-ADR, ALY4, AMI1, AMSH2, AMY3, ANK, AO, AO1, AO4, APA1, APC2, APK2B, APK4, APY2,
ARAD1, ARC3, ARC5, ARI16, ARK2, ARP2, ARP4, ARR11, ARR9, ASG3, ASL5, AT-IE, AT1G01310, AT1G02080, AT1G02475, AT1G02965, AT1G03290, AT1G04390, AT1G04790, AT1G04810, AT1G04830, AT1G04910, AT1G04970, AT1G05270, AT1G05350,
AT1G05510, AT1G05520, AT1G05894, AT1G05960, AT1G06250, AT1G06420, AT1G06590, AT1G06790, AT1G06890, AT1G06930, AT1G07190, AT1G07560, AT1G07820, AT1G08035, AT1G08050, AT1G09010, AT1G09280, AT1G09890, AT1G10050, AT1G10260, AT1G10280, AT1G10390, AT1G11160, AT1G11410, AT1G11592,
AT1G11900, AT1G12000, AT1G12667, AT1G12760, AT1G12930, AT1G12990, AT1G14020, AT1G14048, AT1G14330, AT1G15090, AT1G15125, AT1G15200, AT1G15240, AT1G15350, AT1G15415, AT1G15490, AT1G15740, AT1G15770, AT1G15870, AT1G16000, AT1G16250, AT1G16270, AT1G16310, AT1G16790, AT1G16800,
AT1G17145, AT1G17232, AT1G17820, AT1G17910, AT1G17970, AT1G18290, AT1G18410, AT1G18460, AT1G19530, AT1G19650, AT1G19680, AT1G20130, AT1G20150, AT1G20470, AT1G20760, AT1G20925, AT1G21560, AT1G21695, AT1G22870, AT1G22970, AT1G23500, AT1G23640, AT1G23700, AT1G24110, AT1G24148,
AT1G24267, AT1G24570, AT1G24733, AT1G25520, AT1G25570, AT1G26218, AT1G26690, AT1G27160, AT1G27520, AT1G27595, AT1G28000, AT1G28260, AT1G28410, AT1G28610, AT1G28630, AT1G29120, AT1G29360, AT1G29420, AT1G29540, AT1G29570, AT1G29660, AT1G29680, AT1G29700, AT1G29730, AT1G29740,
AT1G29870, AT1G29880, AT1G30350, AT1G30455, AT1G30473, AT1G30540, AT1G30640, AT1G30680, AT1G30830, AT1G31670, AT1G31870, AT1G32120, AT1G32860, AT1G33135, AT1G33250, AT1G33430, AT1G33510, AT1G33680, AT1G33700, AT1G34510, AT1G35740, AT1G35900, AT1G36185, AT1G36927, AT1G38140,
AT1G41770, AT1G42120, AT1G42470, AT1G42570, AT1G43030, AT1G43610, AT1G43886, AT1G44790, AT1G45150, AT1G45180, AT1G45234, AT1G45243, AT1G47340, AT1G47606, AT1G47740, AT1G47820, AT1G47900, AT1G48090, AT1G48540, AT1G48840, AT1G48960, AT1G49032, AT1G49220, AT1G49260, AT1G49350,
AT1G49590, AT1G49715, AT1G50050, AT1G50190, AT1G50620, AT1G50970, AT1G51040, AT1G51210, AT1G51310, AT1G51538, AT1G51540, AT1G51580, AT1G51805, AT1G51870, AT1G51900, AT1G52090, AT1G52490, AT1G52600, AT1G52615, AT1G53450, AT1G54095, AT1G54680, AT1G55045, AT1G55290, AT1G55340,
AT1G55535, AT1G55550, AT1G55750, AT1G55840, AT1G55930, AT1G56612, AT1G57670, AT1G58050, AT1G58055, AT1G58220, AT1G58235, AT1G58248, AT1G58590, AT1G58643, AT1G59550, AT1G59570, AT1G59630, AT1G60840, AT1G60900, AT1G61000, AT1G61240, AT1G61350, AT1G61353, AT1G61415, AT1G61688,
AT1G61900, AT1G61970, AT1G62120, AT1G62130, AT1G62421, AT1G62863, AT1G63010, AT1G63480, AT1G63610, AT1G64050, AT1G64250, AT1G64490, AT1G64572, AT1G64880, AT1G64890, AT1G65080, AT1G65950, AT1G66130, AT1G66630, AT1G66940, AT1G67120, AT1G67190, AT1G67365, AT1G67420, AT1G67580,
AT1G67700, AT1G67856, AT1G67865, AT1G68160, AT1G68552, AT1G68585, AT1G68630, AT1G68650, AT1G68872, AT1G69020, AT1G69350, AT1G70500, AT1G70720, AT1G70860, AT1G70944, AT1G71490, AT1G71740, AT1G71840, AT1G71865, AT1G72030, AT1G72060, AT1G72100, AT1G72125, AT1G72190, AT1G72250,
AT1G72390, AT1G72760, AT1G72880, AT1G72960, AT1G73020, AT1G73066, AT1G73170, AT1G73200, AT1G73400, AT1G73430, AT1G73490, AT1G73600, AT1G73860, AT1G73970, AT1G73980, AT1G74150, AT1G74220, AT1G74250, AT1G74680, AT1G74820, AT1G75210, AT1G75261, AT1G75335, AT1G75370, AT1G75530,
AT1G75670, AT1G76350, AT1G76510, AT1G76570, AT1G76600, AT1G76700, AT1G76800, AT1G77150, AT1G77270, AT1G77290, AT1G77460, AT1G77800, AT1G77810, AT1G77932, AT1G78020, AT1G78640, AT1G78750, AT1G78910, AT1G78995, AT1G79010, AT1G79240, AT1G79720, AT1G79780, AT1G79915, AT1G80020,
AT1G80060, AT1G80170, AT1G80360, AT1G80380, AT1G80400, AT1G80440, AT1G80570, AT1G80610, AT1G80810, AT1G80960, AT1G80970, AT2G01020, AT2G01023, AT2G01060, AT2G01220, AT2G01330, AT2G01690, AT2G02050, AT2G02795, AT2G02910, AT2G03810, AT2G03920, AT2G04220, AT2G04280, AT2G04540,
AT2G04680, AT2G05120, AT2G05171, AT2G05540, AT2G06822, AT2G07180, AT2G08986, AT2G09795, AT2G09860, AT2G10300, AT2G11730, AT2G12000, AT2G12160, AT2G13350, AT2G14793, AT2G14835, AT2G15030, AT2G15240, AT2G15850, AT2G16225, AT2G16365, AT2G17033, AT2G17410, AT2G17500, AT2G17920,
AT2G17930, AT2G18042, AT2G18090, AT2G18100, AT2G18360, AT2G18465, AT2G19090, AT2G19120, AT2G19230, AT2G19390, AT2G20100, AT2G20298, AT2G20320, AT2G20330, AT2G20710, AT2G20724, AT2G20784, AT2G20816, AT2G21250, AT2G21300, AT2G21390, AT2G21510, AT2G21720, AT2G22530, AT2G22580,
AT2G22720, AT2G23230, AT2G23520, AT2G23790, AT2G23945, AT2G23985, AT2G24350, AT2G24683, AT2G24950, AT2G25270, AT2G25350, AT2G25800, AT2G25830, AT2G25964, AT2G26370, AT2G26970, AT2G27090, AT2G27200, AT2G27410, AT2G27775, AT2G28280, AT2G28510, AT2G28580, AT2G29220, AT2G30320,
AT2G30480, AT2G30700, AT2G31018, AT2G31035, AT2G31600, AT2G31690, AT2G31730, AT2G31800, AT2G31820, AT2G32090, AT2G32220, AT2G32275, AT2G32295, AT2G32320, AT2G33170, AT2G33620, AT2G33760, AT2G33840, AT2G33845, AT2G33950, AT2G34186, AT2G34280, AT2G34320, AT2G34357, AT2G34540,
AT2G34670, AT2G35040, AT2G35075, AT2G35570, AT2G35605, AT2G35680, AT2G35945, AT2G36370, AT2G36550, AT2G36724, AT2G36854, AT2G37510, AT2G37530, AT2G37690, AT2G37950, AT2G37960, AT2G38580, AT2G38790, AT2G38800, AT2G38840, AT2G39110, AT2G39210, AT2G39580, AT2G39795, AT2G39910,
AT2G40116, AT2G40290, AT2G40520, AT2G40640, AT2G40770, AT2G41060, AT2G41620, AT2G41830, AT2G41930, AT2G42050, AT2G42110, AT2G42395, AT2G42560, AT2G42650, AT2G42690, AT2G42910, AT2G42930, AT2G42980, AT2G43255, AT2G43445, AT2G43470, AT2G43560, AT2G43670, AT2G43770, AT2G44198,
AT2G44360, AT2G44770, AT2G44930, AT2G45340, AT2G45530, AT2G45540, AT2G45840, AT2G45870, AT2G45910, AT2G45990, AT2G46420, AT2G46550, AT2G46930, AT2G47250, AT2G47410, AT2G47440, AT2G47790, AT2G47820, AT2G47970, AT2G48060, AT3G01310, AT3G01472, AT3G01690, AT3G01760, AT3G01820,
AT3G01890, AT3G03000, AT3G03320, AT3G04200, AT3G04210, AT3G04320, AT3G04500, AT3G04820, AT3G04950, AT3G05060, AT3G05165, AT3G05400, AT3G05510, AT3G05525, AT3G05540, AT3G05675, AT3G05730, AT3G05980, AT3G06530, AT3G06545, AT3G06630, AT3G06760, AT3G07150, AT3G07210, AT3G07280,
AT3G07310, AT3G07440, AT3G07600, AT3G07620, AT3G07690, AT3G07920, AT3G07950, AT3G08020, AT3G08530, AT3G08820, AT3G08840, AT3G09035, AT3G09040, AT3G09100, AT3G09162, AT3G09620, AT3G09730, AT3G10260, AT3G10460, AT3G10510, AT3G10590, AT3G10970, AT3G11130, AT3G11470, AT3G11964,
AT3G12020, AT3G12180, AT3G12420, AT3G12590, AT3G13040, AT3G13061, AT3G13525, AT3G13610, AT3G13740, AT3G13800, AT3G13940, AT3G13990, AT3G14890, AT3G15110, AT3G15160, AT3G15290, AT3G15358, AT3G15420, AT3G15530, AT3G15610, AT3G15650, AT3G15960, AT3G15980, AT3G16070, AT3G16160,
AT3G16200, AT3G16270, AT3G16650, AT3G16940, AT3G17020, AT3G17030, AT3G17090, AT3G17430, AT3G17450, AT3G17940, AT3G18050, AT3G18362, AT3G18680, AT3G18773, AT3G19200, AT3G19430, AT3G19780, AT3G19970, AT3G20300, AT3G20430, AT3G20530, AT3G20640, AT3G20720, AT3G21352, AT3G21465,
AT3G21470, AT3G21490, AT3G22100, AT3G22436, AT3G22845, AT3G22980, AT3G23570, AT3G23645, AT3G23970, AT3G24200, AT3G24330, AT3G24508, AT3G24670, AT3G24790, AT3G24850, AT3G25630, AT3G25700, AT3G25790, AT3G25855, AT3G26100, AT3G26147, AT3G26480, AT3G26720, AT3G26782, AT3G27325,
AT3G28370, AT3G28420, AT3G28700, AT3G29385, AT3G30388, AT3G31630, AT3G32035, AT3G32940, AT3G33055, AT3G33058, AT3G41761, AT3G42430, AT3G43420, AT3G43610, AT3G43770, AT3G43955, AT3G44280, AT3G44610, AT3G44716, AT3G44805, AT3G45570, AT3G45630, AT3G45700, AT3G45740, AT3G45800,
AT3G46300, AT3G46410, AT3G46480, AT3G46600, AT3G46950, AT3G46960, AT3G47030, AT3G47570, AT3G47670, AT3G47890, AT3G48058, AT3G48526, AT3G48790, AT3G48860, AT3G49140, AT3G49142, AT3G49160, AT3G49200, AT3G49400, AT3G49480, AT3G49520, AT3G49640, AT3G50050, AT3G50090, AT3G50380,
AT3G50610, AT3G50910, AT3G51135, AT3G51280, AT3G51330, AT3G51450, AT3G51620, AT3G51980, AT3G52390, AT3G53100, AT3G53220, AT3G53550, AT3G53668, AT3G53850, AT3G53970, AT3G54070, AT3G54460, AT3G55140, AT3G55350, AT3G55410, AT3G55640, AT3G56340, AT3G56360, AT3G56370, AT3G56460,
AT3G57280, AT3G57480, AT3G57590, AT3G57630, AT3G57710, AT3G57940, AT3G58060, AT3G58340, AT3G58390, AT3G58450, AT3G58540, AT3G58580, AT3G58610, AT3G59190, AT3G59300, AT3G59510, AT3G59840, AT3G60260, AT3G61560, AT3G62360, AT3G62790, AT3G63210, AT4G00530, AT4G00780, AT4G01380,
AT4G01515, AT4G01790, AT4G02055, AT4G02190, AT4G02300, AT4G02465, AT4G02740, AT4G03285, AT4G03450, AT4G03460, AT4G04392, AT4G04404, AT4G05091, AT4G06558, AT4G06566, AT4G06635, AT4G06700, AT4G07521, AT4G07800, AT4G07950, AT4G09150, AT4G09970, AT4G10060, AT4G10070, AT4G10150,
AT4G10201, AT4G10320, AT4G10430, AT4G10550, AT4G10750, AT4G10845, AT4G11120, AT4G11160, AT4G11270, AT4G11655, AT4G11790, AT4G11970, AT4G12060, AT4G12690, AT4G12750, AT4G12890, AT4G13030, AT4G13360, AT4G13575, AT4G13580, AT4G13760, AT4G14103, AT4G14160, AT4G14290, AT4G14330,
AT4G14548, AT4G14815, AT4G15030, AT4G15640, AT4G15730, AT4G15740, AT4G15840, AT4G15860, AT4G16141, AT4G16150, AT4G16267, AT4G16470, AT4G16750, AT4G16960, AT4G17020, AT4G17098, AT4G17100, AT4G17453, AT4G17740, AT4G18250, AT4G18255, AT4G18260, AT4G18465, AT4G18840, AT4G19160,
AT4G19200, AT4G19470, AT4G20210, AT4G20430, AT4G20840, AT4G20970, AT4G21660, AT4G21895, AT4G21903, AT4G22490, AT4G22940, AT4G22960, AT4G23090, AT4G23530, AT4G23540, AT4G24300, AT4G24480, AT4G24550, AT4G24590, AT4G24600, AT4G24810, AT4G24820, AT4G24830, AT4G24860, AT4G24930,
AT4G25070, AT4G25090, AT4G25170, AT4G25610, AT4G25620, AT4G25692, AT4G25719, AT4G26095, AT4G26180, AT4G26410, AT4G26630, AT4G26980, AT4G27050, AT4G28005, AT4G28070, AT4G28260, AT4G28420, AT4G28550, AT4G28900, AT4G29033, AT4G29103, AT4G29520, AT4G29760, AT4G29890, AT4G29990,
AT4G30020, AT4G30050, AT4G30060, AT4G30170, AT4G30320, AT4G31230, AT4G31440, AT4G31450, AT4G31680, AT4G31790, AT4G31860, AT4G32020, AT4G32420, AT4G32630, AT4G32640, AT4G32820, AT4G32960, AT4G33080, AT4G33170, AT4G33230, AT4G33860, AT4G33980, AT4G34220, AT4G34588, AT4G34960,
AT4G35270, AT4G35510, AT4G35750, AT4G35980, AT4G36000, AT4G36080, AT4G36170, AT4G36515, AT4G36700, AT4G37080, AT4G37170, AT4G37190, AT4G37850, AT4G37900, AT4G38370, AT4G38780, AT4G38950, AT4G39050, AT4G39140, AT4G39150, AT4G39700, AT4G39750, AT4G39985, AT4G40000, AT5G01010,
AT5G01175, AT5G01390, AT5G01960, AT5G03377, AT5G03420, AT5G03905, AT5G04060, AT5G04080, AT5G04120, AT5G04420, AT5G04810, AT5G04910, AT5G05070, AT5G05190, AT5G05480, AT5G05570, AT5G06060, AT5G06360, AT5G06660, AT5G06810, AT5G07225, AT5G07640, AT5G07675, AT5G07910, AT5G07980,
AT5G08305, AT5G08430, AT5G08440, AT5G08450, AT5G08535, AT5G08650, AT5G08760, AT5G09345, AT5G09570, AT5G09620, AT5G09720, AT5G09890, AT5G10020, AT5G10340, AT5G10460, AT5G10560, AT5G10630, AT5G11080, AT5G11700, AT5G11850, AT5G11990, AT5G12120, AT5G12300, AT5G12360, AT5G12850,
AT5G12980, AT5G13070, AT5G13310, AT5G13440, AT5G13620, AT5G14020, AT5G14240, AT5G14370, AT5G14410, AT5G14495, AT5G14500, AT5G14590, AT5G14610, AT5G14710, AT5G14720, AT5G14790, AT5G14830, AT5G15070, AT5G15390, AT5G15480, AT5G15581, AT5G15680, AT5G15948, AT5G16170, AT5G16210,
AT5G16280, AT5G17160, AT5G17250, AT5G17910, AT5G18230, AT5G18370, AT5G18460, AT5G18475, AT5G18525, AT5G18640, AT5G18755, AT5G18850, AT5G19500, AT5G19630, AT5G19750, AT5G19970, AT5G20060, AT5G20090, AT5G20165, AT5G20181, AT5G22450, AT5G22620, AT5G22760, AT5G23110, AT5G23155,
AT5G23430, AT5G23610, AT5G23970, AT5G24040, AT5G24190, AT5G24260, AT5G24350, AT5G24352, AT5G24735, AT5G25270, AT5G25410, AT5G25422, AT5G25450, AT5G25950, AT5G25960, AT5G26749, AT5G26848, AT5G27010, AT5G27560, AT5G27750, AT5G28010, AT5G28253, AT5G28600, AT5G28960, AT5G29210,
AT5G30420, AT5G31804, AT5G34852, AT5G34859, AT5G34930, AT5G35170, AT5G35180, AT5G35450, AT5G35526, AT5G35732, AT5G35740, AT5G36223, AT5G37150, AT5G37175, AT5G37410, AT5G37860, AT5G38030, AT5G38096, AT5G38590, AT5G38690, AT5G38780, AT5G38990, AT5G39030, AT5G39600, AT5G39970,
AT5G40470, AT5G40510, AT5G40630, AT5G40800, AT5G40900, AT5G41180, AT5G41190, AT5G41640, AT5G41710, AT5G41835, AT5G42210, AT5G42490, AT5G42560, AT5G42670, AT5G42760, AT5G42825, AT5G42950, AT5G43310, AT5G43535, AT5G43950, AT5G44680, AT5G45116, AT5G45350, AT5G45428, AT5G45440,
AT5G45630, AT5G45960, AT5G46500, AT5G46530, AT5G46720, AT5G46850, AT5G47150, AT5G47250, AT5G47480, AT5G47800, AT5G47980, AT5G48350, AT5G48740, AT5G48940, AT5G49170, AT5G49390, AT5G49420, AT5G49430, AT5G49580, AT5G49680, AT5G49945, AT5G49990, AT5G50110, AT5G50990, AT5G51090,
AT5G51160, AT5G51250, AT5G51680, AT5G51812, AT5G52280, AT5G52430, AT5G52750, AT5G52770, AT5G52820, AT5G52882, AT5G52890, AT5G53140, AT5G53144, AT5G53451, AT5G53500, AT5G53620, AT5G53770, AT5G53815, AT5G53895, AT5G54200, AT5G54830, AT5G55430, AT5G55460, AT5G55530, AT5G55800,
AT5G55900, AT5G56310, AT5G56520, AT5G56700, AT5G56730, AT5G56850, AT5G57100, AT5G57535, AT5G57610, AT5G57640, AT5G57720, AT5G57840, AT5G58160, AT5G58370, AT5G58610, AT5G58800, AT5G59080, AT5G59260, AT5G59385, AT5G59960, AT5G60022, AT5G60150, AT5G60160, AT5G60280, AT5G60520,
AT5G60750, AT5G60945, AT5G61280, AT5G61470, AT5G61750, AT5G61820, AT5G61950, AT5G62240, AT5G62710, AT5G62750, AT5G62890, AT5G63220, AT5G63440, AT5G63690, AT5G63941, AT5G63952, AT5G63960, AT5G64030, AT5G64150, AT5G64430, AT5G64500, AT5G64690, AT5G65120, AT5G65400, AT5G65445,
AT5G65650, AT5G65687, AT5G66180, AT5G66260, AT5G66310, AT5G66430, AT5G66631, AT5G67411, ATA20, ATB2, ATE1, ATERDJ2A, ATG18G, ATG2, ATGA2OX1, ATH1, ATHB13, ATIM, AtIPCS1, ATKRS-1, ATL4H, ATL8, ATLP-1, AtMYB103, ATPI4K ALPHA,
ATR1, ATR2, ATS1, ATSAC1B, ATSBT5.2, AtSec20, ATSRL1, ATX1, ATXR6, AUG3, AUG5, BAM1, BAM3, BBM, BBX21, BCAT-2, BCE2, BGAL2, BGLU21, BHLH101, bHLH115, BIG, BLH5, BON2, BPA1,
BPC6, BRD4, BRG1, BRM, BRX, BSK1, BSL3, BSU1, BXL1, bZIP42, BZO1, C2, CAC2, Cand3, CAP1, CAT2, CAX2, CBL, CBR, CBSX5, CCC1, CCP2, CCR3, CCT1, CDF1,
CDF3, CEP1, CER2, CESA6, CFM3A, CFM3B, CHR17, chr31, CHX4, cICDH, CID5, CID7, CIPK4, CK1, CKI1, CKX6, CLASP, CLE42, CLE7, CLL2, CLPP4, CNX7, COBL7, COL2, COX10,
CPB, CPK1, CPL3, Cpn60alpha2, CPNIFS, CPUORF7, CPZ, CR4, CRF10, CRF4, CRK11, CRK18, CRK38, CRK39, CRN, CRT1a, CSA1, CSI1, CSLD1, CSLD2, CSLG1, CSN5B, CTC1, CXE5, CYCA1;2,
CYCH;1, CYCP4;1, CYL1, CYP702A3, CYP704A1, CYP71, CYP724A1, CYP72A11, CYP735A2, CYP82G1, CYP86C1, CYS1, CYS2, CZF1, D27, DBE1, DCAF1, DCF, DCL1, DCP2, DEAR2, DEG11, DEK1, DELTA-OAT, DFB,
DGR1, DIM1A, DL3, DME, DML2, DOF6, DOGT1, DREB26, DRH1, DUO3, DUR, ECH2, ECIP1, ECT6, ECT7, EDA10, EDA16, EER4, EFR, EIF3A, EIF3C, EIF4A-III, EIF4B1, EIF4E, EIF4G,
eIF6B, eIFiso4G1, eIFiso4G2, ELF3, ELF9, ELO1, ELP2, emb1027, emb1473, EMB1789, EMB1873, emb1974, emb2204, EMB2247, emb2410, EMB2656, EMB2730, emb2734, emb2735, emb2742, EMB2753, EMB2762, EMB2771, EMB2773, EMB2813,
EMB2820, EMB3011, EMB3127, EMB3142, EMB976, EME1B, ENDO2, ENODL13, ENODL18, ENODL20, ENT6, ERH3, ERMO2, ERO2, ESP4, ETG1, EXLA2, EXO70D3, EXO70E1, EXO70E2, EXPA18, EXT3, FAC1, FAR8, FAS4,
FBR12, FCLY, Fes1A, FH6, FHY3, FK, FLA11, FMO GS-OX1, FNR2, FRA1, FRO1, FRS3, FT, FTSH1, ftsh10, FTSH11, ftsh9, FUC95A, FUM1, FUS5, FUT12, FY, FYD, FYPP1, G2484-1,
G6PD6, GA2, GA2OX8, GALK, GATL5, GAUT6, GBF3, GBF6, GC6, GCT, GDAP1, GDPD3, GDU4, GHR1, GILT, GIS, GLDH, GLP10, GLP9, GLR1.3, GLR2.3, GLU2, GLUR2, GLX1, GLX2-5,
GMII, GNC, GNL1, GPT, GR-RBP1, GRF6, GRF8, GRL, GRP23, GRV2, GSA2, GSL04, GSL09, GSTF10, GTE2, GTE8, GulLO7, GUS3, GYRB1, GYRB2, HAF2, HAK5, HAOX1, HB-1, HB18,
HB2, HCC1, HCF107, HCF136, HCT, HDA6, HDA7, HDG3, hemf2, HINT3, HIP1, HLL, HMGB5, HMT3, HOL3, HPR, HPT1, Hrd1B, HS1, HSFA9, HVA22A, HY5, IAA32, ICL, ICME-LIKE1,
ICME-LIKE2, ICS2, ICU2, IDL1, IKU1, ILA, IMK2, IMPA-6, IMPA-7, IMPA-8, INT2, INT4, IPT2, IQD19, IQD20, IQD31, IRX3, IRX6, IVD, JASON, JKD, KAC2, KAK, KASI, KAT3,
KCR1, KCS9, KEA4, KEA5, KEU, KT1, KU80, La2, LACS7, LARP1a, LBA1, LBD15, LBD24, LCR23, LCR36, LCR60, LCR81, LD, LEJ1, Lhca5, LHCB4.2, LHCB5, LIF2, LNG1, LOL2,
LON1, LOV1, LP1, LPA2, LRX2, LSM3B, LTP2, LTPG1, LUG, MAML-4, MAX2, MCM4, MCM6, MEE11, MEE13, MEE15, MEE25, MEE50, MEF7, MES13, MES3, MES6, MET1, MET18, MGH3,
MHX, MIPS1, MIPS2, MIR159c, MIR160a, MIR172a, MIR419, MIR867, MIRO1, MIRO2, MKK10, MKK3, MKP1, ML2, MLO13, MMT, MOD1, MOP10, MOS1, MRL1, MSH1, MSH6, MSI2, MSL2, MSL3,
MSL6, MST1, MTHFR2, MTO1, MTO3, MUR4, MYB30, MYB79, MYB97, MYB99, NAC041, NAC062, NAC082, NAC086, NAD-ME1, NADK3, NADP-ME1, NADP-ME3, NAMT1, NAP5, NDA2, NdhM, NDPK2, NET1D, NET2B,
NF-YA6, NF-YA7, NF-YC12, NGA3, NHX1, NHX2, NHX6, NHX8, NIC1, NIG, NIP2, NOV, NPSN13, NRPA1, NRPB2, NRPD1B, NTL9, NUA, NUDX26, NUDX27, NUP1, OASA2, OASC, OBF5, OEP80,
OLEO3, ORP2A, ORP3B, OSH1, OTS2, P40, P5CS1, P5CS2, PAB3, PAD2, PAL3, PAO1, PAP18, PAP2, PAP6, PBB2, PCL1, PDCB4, PDLP3, PDS3, PDX1.2, PELPK1, PEPR2, PEX12, PEX3,
PGA4, PGM2, PGM3, PHB2, PHO1;H1, PHO2, PHR1, PHYC, PIL2, PIP5K6, PLA-I{gamma}1, PLA2-ALPHA, PLC4, PLC8, PLPB, PMH1, PNC2, PnsB1, POK2, POL, POLA2, POP2, PORB, PP2-A12, PP2A-4,
PP2C52, PPH, PRA1.B5, PRA1.G2, PRD3, PREP1, PRIN2, PRK4, PRK5, PRP39, PRPL28, PRXQ, PS2, PSAN, PSAT, PSBW, PSD, PSK3, PSRP2, PSY1, PTAC6, PTB1, PUB12, PUB22, PUM23,
PUM24, PUP2, PUP7, PUR2, PWD, PWP2, PXY, QQT2, QSOX1, RABA2c, RABA4B, RABE1e, RAD23B, RAD23C, RAD51C, RALFL6, RAN4, RAPTOR2, RBL2, RBL5, RBOHB, RD21A, RECQL2, RECQSIM, REV7,
RFC1, RFC3, RGF6, RGLG1, RH1, RH39, RHD1, RHD3, RHF2A, RHL1, RIBA3, RLP15, RLP16, RLP21, RLP25, RLP31, RLP44, RLT2, RPA32B, RPS9, RPSAb, RPT5A, RR16, RSL4, RTFL11,
RTM2, RTM3, RWA4, SAB, SAD2, SAHH2, SAM-2, SAR1, SAUL1, SCAB1, SCAR2, SCAR4, SCL14, scpl40, SCRL3, SCRL9, SD2-5, SDD1, SDE5, SDG2, SDP6, SEC, SEC22, SERK4, SERK5,
SEX1, SFC, SFGH, SFP1, SFR6, SGA2, SGR5, SGT1B, SIB1, SIGA, SINAT2, SIP1A, SIR, SK16, SK4, SKD1, SKL1, SKOR, SKS1, sks8, SLP3, SMO2-1, SMO2-2, SNF4, SNRK2-8,
SNRK2.7, SOL1, SP1L3, SPCH, SPK1, SPL12, SPPA, SPPL5, SRF1, SRO1, SRPK4, SRS6, SSL4, SSP, STN7, STN8, SULTR3;4, SULTR4;1, SWEET9, SYN2, SYP31, SYP52, SYP71, SYTC, SYTD,
TAF5, TAF6B, TAFII21, TBP1, TCP11, TCP4, TDF1, TEX1, TH7, Tic20-V, TIM23-1, TK1a, TKI1, TNO1, TOC120, TOC33, TOP3A, TOPP5, TPLATE, TPR14, TPR15, TPR5, TPR8, TPR9, TPS10,
TPST, TRB2, TRM13, TRM26, TRM33, TRM5, TRX z, TRX2, TTL4, ty2, TYRDC, UBC20, UBP22, UDG4, UGLYAH, UGT73D1, UGT78D1, UGT78D3, UGT89B1, UKL3, ULP1D, ULT2, UMAMIT20, UMAMIT30, UNE18,
UPL1, URE, USP, UVI4-LIKE, VCS, VHA-A1, VHP2;2, VIP4, VLN3, VPS45, VPS9A, VSR3, WAVE5, WIN2, WIT1, WNK5, WNK7, WRKY19, WRKY47, WRNEXO, WYR, XCT, XDH1, XDH2, XIE,
XIG, XIK, XLG1, XPB2, XPO1A, XRN3, YAK1, YDA, YLS2, YLS7, YUC5, YUC8, YY1, Z-ISO, ZDS, ZW18
